Set: Maturation of LSU-rRNA (GO:0000470)
Species: Homo sapiens
Database: Enrichr library GO Biological Process 2026
Set type: genes annotated to a Gene Ontology biological process
Resource: http://www.geneontology.org/

Genes (25):
BOP1 DDX18 DDX55 EIF6 FTSJ3 LAS1L MAK16 NOP2 NSA2 PAK1IP1 PES1 PPAN RBM34 RPF1 RPF2 RPL35 RPL7 RPL7A RPL7L1 RRP15 TRMT112 URB1 WDR12 ZNHIT3 ZNHIT6
